Polycystic ovary syndrome
Homo sapiens, Enrichr library Jensen DISEASES

Set type: genes associated with a disease
Resource: http://diseases.jensenlab.org/

Genes (9):
- DENND1A (DENN domain containing 1A)
- LHCGR (luteinizing hormone/choriogonadotropin receptor)
- HMGA2 (high mobility group AT-hook 2)
- AOPEP (aminopeptidase O (putative))
- YAP1 (Yes1 associated transcriptional regulator)
- FSHR (follicle stimulating hormone receptor)
- INSR (insulin receptor)
- SUOX (sulfite oxidase)
- THADA (THADA armadillo repeat containing)
